congenital disorder of glycosylation type IIg
Drosophila melanogaster, Alliance of Genome Resources disease annotations

A congenital disorder of glycosylation type II that has material basis in a mutation of the COG1 gene on chromosome 17q25.1.

Identifier: DOID:0070259
Synonyms: carbohydrate deficient glycoprotein syndrome type IIg; CDG2G; CDGII/COG1 cerebrocostomandibular-like syndrome; CDG IIG; CDGIIG; COG1 CONGENITAL DISORDER OF GLYCOSYLATION
Parent terms: is a congenital disorder of glycosylation type II; is a autosomal recessive disease
Evidence codes: IEA electronic annotation

Associated genes (1):
- Cog1 (Component of oligomeric golgi complex 1): implicated via orthology, IEA based on COG1 (Hsa)
